# cytosolic ribosome assembly

Organism: Xenopus laevis
Source: Gene Ontology annotations
Aspect: biological process
Evidence codes: IEA electronic annotation; ISS sequence or structural similarity

The aggregation, arrangement and bonding together of the large and small ribosomal subunits into a functional cytosolic ribosome. Distinct stages of this process take place first in the nucleolus, then in the nucleus and finally in the cytosol.

Genes annotated directly (4):
- eif6.L (eukaryotic translation initiation factor 6 L homeolog): acts upstream of or within, IEA
- eif6.S (eukaryotic translation initiation factor 6 S homeolog): acts upstream of or within, IEA
- sbds.L (SBDS ribosome assembly guanine nucleotide exchange factor L homeolog): acts upstream of or within, IEA
- sbds.S (SBDS ribosome assembly guanine nucleotide exchange factor S homeolog): acts upstream of or within, IEA; ISS

Identifier: GO:0042256
Synonyms: mature ribosome assembly
Parent terms: is a ribosome assembly
